GO0007066 female meiosis sister chromatid cohesion
Mus musculus, miEAA, miRWalk GO mature

microRNAs (1):
mmu-miR-149-5p
